# regulation of terminal button organization

Organism: Rattus norvegicus
Source: Gene Ontology annotations
Aspect: biological process
Evidence codes: IEA electronic annotation; IMP mutant phenotype; ISO sequence orthology; ISS sequence or structural similarity

Any process that modulates the frequency, rate or extent of terminal button organization.

Genes annotated directly (4):
- Nlgn3 (neuroligin 3): involved in, ISS; ISO; ISS PMID:21808020
- Vps35 (VPS35 retromer complex component): involved in, ISO
- Picalm (phosphatidylinositol binding clathrin assembly protein): involved in, IMP PMID:22851330; IEA
- Snap91 (synaptosome associated protein 91): involved in, IMP PMID:22851330; IEA

Identifier: GO:2000331
Synonyms: regulation of bouton organization; regulation of presynaptic bouton organization; regulation of synaptic bouton organization; regulation of terminal bouton organization; regulation of terminal button organisation
Parent terms: is a regulation of presynapse organization
Regulates: regulates terminal button organization
